# hereditary spastic paraplegia 5A

Organism: Homo sapiens
Source: Rat Genome Database disease ontology annotations
Evidence codes: IAGP association of genotype and phenotype

A hereditary spastic paraplegia that is characterized by progressive muscle weakness and paraplegia and has material basis in mutation in the CYP7B1 gene on chromosome 8q12.

Genes annotated directly (5):
- MCOLN1 (mucolipin TRP cation channel 1): IAGP from ClinVar PMID:25741868
- REEP2 (receptor accessory protein 2): IAGP from ClinVar PMID:28492532
- C19orf12 (chromosome 19 open reading frame 12): IAGP from ClinVar PMID:25741868
- ALDH18A1 (aldehyde dehydrogenase 18 family member A1): IAGP from ClinVar PMID:25741868
- CYP7B1 (cytochrome P450 family 7 subfamily B member 1): IAGP from ClinVar; IAGP from OMIM; IAGP from ClinVar PMID:15007371; 10 more

Identifier: DOID:0110810
Synonyms: autosomal recessive spastic paraplegia 5A; autosomal recessive spastic paraplegia type 5A; SPG5A
Parent terms: is a autosomal recessive disease; is a hereditary spastic paraplegia
